Organism: Homo sapiens
Source: Harmonizome dataset GO Biological Process Annotations 2025
Set type: biological process
Association: gene-biological process associations from curated gene annotations
Measurement: association by literature curation

Genes (26):
- ADIPOQ (adiponectin, C1Q and collagen domain containing)
- APOA2 (apolipoprotein A2)
- EIF2B1 (eukaryotic translation initiation factor 2B subunit alpha)
- EIF2B2 (eukaryotic translation initiation factor 2B subunit beta)
- EIF2B3 (eukaryotic translation initiation factor 2B subunit gamma)
- EIF2B4 (eukaryotic translation initiation factor 2B subunit delta)
- EIF2B5 (eukaryotic translation initiation factor 2B subunit epsilon)
- GPLD1 (glycosylphosphatidylinositol specific phospholipase D1)
- GYS2 (glycogen synthase 2)
- HNF1A (HNF1 homeobox A)
- IRS2 (insulin receptor substrate 2)
- KHK (ketohexokinase)
- LPL (lipoprotein lipase)
- MAFA (MAF bZIP transcription factor A)
- MAP4K2 (mitogen-activated protein kinase kinase kinase kinase 2)
- MAP4K5 (mitogen-activated protein kinase kinase kinase kinase 5)
- NEUROD1 (neuronal differentiation 1)
- PFKL (phosphofructokinase, liver type)
- SELENOS (selenoprotein S)
- SELENOT (selenoprotein T)
- SLC2A5 (solute carrier family 2 member 5)
- SLC30A8 (solute carrier family 30 member 8)
- TCF7L2 (transcription factor 7 like 2)
- THBS1 (thrombospondin 1)
- VAMP2 (vesicle associated membrane protein 2)
- ZBED3 (zinc finger BED-type containing 3)

Set: response to hexose
Any process that results in a change in state or activity of a cell or an organism (in terms of movement, secretion, enzyme production, gene expression, etc.) as a result of a hexose stimulus. (Gene Ontology, GO_0009746)
Link: http://amigo.geneontology.org/amigo/term/GO:0009746
